Synapse
Homo sapiens, Enrichr library Jensen COMPARTMENTS

Set type: proteins located in a subcellular compartment
Resource: http://compartments.jensenlab.org/

Genes (737):
FUS, PDZD11, UNC13A, SH3KBP1, GLRA1, PICK1, MT3, PENK, ARPC2, ALS2, PRKN, VAMP3, GRM6, CHRM2, HTR2B, IL31RA, PPFIA3, RGS19, SNAPIN, ZNRF1, SYT10, AP2M1, GRIA2, PPP3CA, CAD,
WDR7, GRIK4, CHRM3, RABAC1, FZD3, CHRM4, NCS1, MUSK, DNM3, RGS20, NPAS4, CDH2, LPAR1, CHRM1, CADM1, DRD4, RIMBP2, DISC1, SCRIB, RGS17, STX1B, SYT2, SNCAIP, CHRNA9, ATCAY,
RAB3C, GRIN3A, SLC4A7, FARP1, CNKSR2, PSD3, PIAS3, NSG1, GABRA5, USP14, CTTNBP2, DMTN, NAPA, ARRB2, DRD2, NECTIN1, ARRB1, P2RX3, FXR1, SLC6A4, ACHE, FRRS1L, CEP112, SLC9A6, CHRNA6,
FAIM2, VPS35, PARK7, EPS8, SHISA7, TMEM230, CRYAB, HIP1, OLFM2, LYN, RGS14, FOSL1, GRIN1, NRN1, SYT6, SHANK3, ARF1, CAP2, CABP1, CLSTN2, PPFIA4, RIMS2, PDLIM5, DSCAM, KCNK9,
STXBP1, MME, CHRNB2, ITGA8, CBLN4, GABRQ, SEPTIN5, KCNB1, LIN7B, GLRB, GPER1, EPB41L3, PTPRN, TMEM163, MDM2, SRCIN1, CHRNE, SDK2, TOR1A, LIN7C, SV2B, LGI3, RUSC1, RAPSN, CACNA1B,
SLC8A2, SLC18A3, GHRL, LRP6, NRG1, COL4A5, APBA2, DDN, ANK1, LRRTM4, RAB3GAP1, P2RX4, FYN, PKP4, ACTN2, ARHGEF2, CASK, CHRNA2, CACNB4, GRM4, IGSF9B, ASCC1, NEFH, PICALM, GABRG2,
OXT, GABRR2, FLRT3, BLOC1S6, PLD2, PTCH1, ARHGAP32, CLSTN1, P2RX7, NRCAM, NDEL1, IGSF9, GRID1, NLGN2, CHRNB3, HAP1, CACNG5, KCNJ4, MPST, PCDH15, TMUB1, ADGRL1, GABRA1, SNTA1, ASIC2,
CPEB3, CYFIP2, EGFLAM, VAMP7, APP, KCNC3, GIPC1, DRP2, SLC22A2, HPCA, NDE1, LRRC7, TPRG1L, KCNAB2, MYL7, FCHSD1, KCNK1, OPRK1, PTK2B, DBNL, ABI1, PDPK1, CHRNA3, ANK2, NSF,
CPLX2, P2RY1, TH, STX11, ARHGAP44, ADCYAP1, TRIP4, SYT13, SRC, CNIH2, LRRC4B, COMT, SYNPO, IGF2BP1, HOMER2, ITPR1, TENM2, VTI1B, CPEB4, SYNC, VAMP1, NF1, PCDHB8, TANC1, CBLN1,
ATP2B1, SSPN, GLRA4, GABRB3, BMPR2, SYNPR, NRGN, DOK7, GRIA4, FBXO2, CTTN, CPE, DLG1, RAB5A, EPHA7, AMPH, USH1C, WNT3A, FCHSD2, CACNA1A, SLC6A3, NOS1, UNC5C, DLG2, VDAC1,
MAGEE1, PPP1R9A, EPHA4, CNGB1, MPDZ, SLC18A1, ASAP1, TULP1, CHRNA5, SLC30A3, LAMA2, DLG4, KCTD12, HCN3, NMU, NRXN1, DNAJC6, CHRM5, SAMD4A, PTN, PALMD, ARFGEF2, SV2C, LAMP1, SYP,
PRR7, SYT8, SLC40A1, PLCB4, LRP4, GABRA4, NIPSNAP1, MAPK8IP2, NDUFS7, SYPL1, GABBR2, PALM, ILK, PFN1, RAB8A, CAV3, KCNJ2, PIP5K1C, SPG11, HIP1R, ITGA5, ADGRV1, RAB11B, SHANK2, SERPINE2,
TRAPPC4, LRFN1, LRRC4C, ABCC8, CDH8, OPRD1, SYT3, PTEN, CABP4, PPFIA1, PRKAR2B, NAAA, SLC2A8, SCAMP5, CHRNG, SPOCK1, SYNE1, GHRH, GABRD, COPS5, TAMALIN, DNM1L, CBARP, CANX, STX19,
SYT5, GSG1L, LIN7A, DMXL2, UTRN, SYNGR4, AKAP9, SNAP23, ATP1A1, CPT1C, PRRT1, PSEN1, ADORA1, DLGAP3, NLGN4X, FLRT2, ATP2B2, ENAH, HSPA8, LRFN3, P2RX1, DNM2, GOPC, NEURL1, ANK3,
KCNA2, VAMP2, MYO7A, GRIN2D, GRIK5, GABRB1, DACT1, SEZ6, AP1S1, SNCA, CTNNA2, KCNC2, SPTBN1, PCLO, ZDHHC17, STX6, EFNB1, EEF2K, EMB, CHRNB1, NTRK2, WASF1, CLN3, UNC13B, TMEM240,
UNC13C, GPHN, NETO1, MEF2C, ATAD1, GRIK1, PHACTR1, SHISA8, ZNRF2, DAG1, NRXN3, STX1A, CDK5, KCTD8, DSCAML1, CPLX4, GRIA3, DNM1, SYN3, PPFIA2, GRID2, SNAP25, RAB3B, SYNJ1, STX3,
CAMK2G, PPP1CA, ATP1A2, PVALB, SYTL1, SHISA6, GLRA3, DOC2B, HRH3, GABRP, SNTB1, SHPK, RAB7A, STRN4, SOS1, PTPRO, ICA1, SORCS3, GRIN3B, MAGI2, GRM5, CHRNA7, DNAJA3, SYNGAP1, DNMBP,
ERC2, AP3D1, SHANK1, PDE2A, MAP1B, PPP1CC, NMNAT2, ATP2A2, WNT7A, LZTS1, GABRA6, GAD1, SLC17A5, NETO2, DMD, ARR3, POSTN, DLG3, SVOP, SYN1, CRTC1, EGFR, SYT12, GLRA2, DTNB,
GRIN2B, ARF4, CAMK2N1, RIMS4, GRID2IP, LRRTM3, ADGRB1, RPH3A, SHC4, HCRT, SEPTIN2, SH3GL2, CPLX3, PACSIN1, VWC2L, ARFGAP1, LRRC4, STX4, AKT1, RGS10, DDC, SLC29A1, CHRNB4, GSK3A, GRM7,
VDAC2, MYH10, SYNGR1, TLN2, CADM2, DAB1, CTBP2, SYT15, HTR3A, SLC5A7, FMR1, GABRA3, ADD2, SYT4, CDK16, DNAJC5, SNPH, SNCB, SHISA9, NECTIN3, MTMR2, SRPX2, CALCA, SLC6A17, NLGN3,
ADAM10, PRKCG, CACNG8, LRRTM2, MAPT, LRRK2, GABRR1, SHARPIN, SARM1, F2R, PDZRN3, CDK5R1, RPS6KB1, BCL2L1, SLC6A9, CNIH3, ELFN1, SLC8A1, CHRNA1, GABRG1, GABBR1, SLC32A1, OTOF, MAPK8IP1, RAPGEF2,
ASIC1, GRIP1, ERC1, LRP8, ANKS1B, DGKI, LZTS3, NPTN, SEPTIN6, CTNND1, CCK, MACO1, DCLK1, LAMB2, SH2D5, CPLX1, ADGRB3, NRXN2, TRIM9, GAD2, MECP2, HOMER3, NPHP4, SYNGR3, CAMK2D,
CNTN2, SIPA1L1, GRIK3, DLGAP4, STRN, CRIPT, ATP6V0D1, IQSEC3, EFNA2, DLGAP1, AXIN1, RGS12, CPEB1, NTSR1, MAP1S, PRSS12, SIGMAR1, PRRT2, GRIN2C, SLC17A7, BAIAP2, DPYSL2, BRSK1, ZMYND8, SYT9,
NCK2, CDH15, SPART, SLC17A8, APBA1, MFF, CPEB2, SYPL2, COPS4, DOC2A, MAP4, NLGN4Y, FBXO45, ZC4H2, RIMS3, MINK1, CAMK2A, SLC8A3, KALRN, ADD3, BAIAP3, CNN3, HDAC4, NUFIP1, HRH4,
GRM3, SYT11, CADPS2, SLC17A6, LRRTM1, ZMYND19, SNAP29, GABRB2, C4A, GRM2, KCNJ10, ITSN1, SYTL3, TSPOAP1, TBC1D24, SYTL5, ARC, DTNBP1, C4B, SYT17, TIAM1, PCDH8, COL13A1, TRPV1, LRFN2,
MIB1, CNTNAP4, BSN, SEMA4F, SCGN, DLGAP2, KCTD16, SUMO1, GRM1, KLHL17, NPFF, BNIP3, LGI1, DVL1, RTN4, CHRND, GABRR3, ITPKA, GABRG3, COLQ, BCR, SRGAP2, CIB2, PRIMA1, PRKAR1A,
EEA1, CBLN3, RAB3A, DES, PJA2, APBB1, APBB2, IFNGR1, STXBP5, SYNDIG1, GABRE, SYT1, CEL, IL1RAPL1, GAP43, FRMPD4, NANOGNB, CALB1, CHAT, MYH9, AXIN2, SV2A, FGFR2, GRIK2, CACNA1C,
OLFM3, KCNC4, CXADR, CLSTN3, PPT1, DENND1A, VWC2, GNG3, SRI, GRIA1, GRIN2A, RASGRP2, DTNA, MYRIP, CADPS, ITGB1, SEPTIN3, CHRNA4, SYT7, MAF1, KCNA1, NLGN1, SLC18A2, SDK1, KCNH1,
C1QL1, GABRA2, MT-ND2, SYTL4, OPHN1, CHRNA10, VTI1A, CLCN3, KCND2, GPM6A, MTHFR, STX2, OLFM1, ATP1A3, CYFIP1, CALB2, NSMF, PRKACA, POLG, STON2, AGRN, KCNN2, PI4K2A, SYNGR2, SEPTIN11,
PTPRN2, GRM8, GSK3B, ITGA3, SNAP47, SEMA4C, PFN2, HOMER1, RIMS1, AAK1, NR1D1, HTR3B
